Organism: Homo sapiens
Source: miEAA, NPInter precursor

microRNAs (3):
- hsa-mir-320a
- hsa-mir-6807
- hsa-mir-107

microRNA set: SUPT20H
